Set: angiogenic
Species: Homo sapiens
Database: Harmonizome dataset GeneRIF Biological Term Annotations
Set type: biological term
Association: gene-biological term associations from literature-supported statements describing functions of genes
Measurement: association by literature curation

Genes (342):
ACE2, ACKR1, ACVRL1, ADM, ADORA2A, ADORA2B, ADORA3, AGER, AGGF1, AGO2, AGTR1, AHSG, AKT1, AKT2, ALOX12, AMOT, AMOTL2, ANG, ANGPT1, ANGPT2, ANGPT4, ANGPTL4, ANPEP, ANXA1, ANXA3,
APLNR, ATF4, ATP1B3, ATP2A2, ATP6AP2, AXL, BCL2, BDNF, BIRC5, BMP2, BMPR2, BMX, BRCA1, BSG, C1QTNF3, CALCA, CAV1, CBL, CCL15, CCL2, CCN1, CCN2, CCN3, CD248, CD276,
CD34, CD40, CD40LG, CD93, CDC25B, CDH5, CEACAM1, CHEK2, CHGA, CHUK, COL18A1, CRIM1, CRP, CRTC2, CTNND1, CXCL1, CXCL10, CXCL12, CXCL16, CXCL5, CXCL6, CXCL8, CXCL9, CXCR2, CXCR3,
CXCR4, CYLD, DAB2, DCLK1, DCN, DKK1, DKK3, DLL4, DPP4, DUSP1, DYSF, EDIL3, EDN1, EDNRA, EDNRB, EGFR, EGLN1, EGR1, EGR3, EIF2AK3, EIF4E, ENG, EP300, EPAS1, EPHA1,
EPO, EPOR, ERBB2, ESR1, ETS1, F2, F2R, F2RL1, F3, FES, FGF13, FGF2, FGFBP1, FGFR1, FHL2, FLT1, FLT4, FOSL1, FOXP1, GAS6, GBP1, GDF15, GHRH, GJA1, GPC1,
GPR4, GREM1, GRP, HBEGF, HDAC5, HDGF, HGF, HIF1A, HMGB1, HMOX1, HOXA5, HPSE, HRAS, HS6ST1, HS6ST2, HSD11B2, HSP90B1, HSPA8, IBSP, ICAM1, ID1, ID3, IFNA1, IFNA2, IGF1,
IGF1R, IL10, IL18, IL19, IL6, IL6R, ILK, INS, ITGA2, ITGA5, ITGAV, ITGB1, ITGB3, ITGB5, ITGB8, ITLN1, JAG1, JAK2, JAM3, JMJD6, KDM5B, KDR, KITLG, KLF4, KNG1,
L1CAM, LEP, LGALS3, LIMK1, LNPEP, LVRN, MAPK1, MAPK3, MAPK7, MCAM, MDK, MDM2, MEOX2, MET, MFAP5, MIF, MIR1-1, MIR10A, MIR126, MIR130A, MIR132, MIR155, MIR16-1, MIR17, MIR182,
MIR19B1, MIR20A, MIR21, MIR27B, MIR29A, MIR424, MIR92A1, MMP1, MMP10, MMP14, MMP2, MMP9, MST1R, MTOR, MYC, MYCN, MYO1C, NAB2, NAMPT, NES, NFE2L2, NFKB1, NOL7, NOS1, NOTCH4,
NOX4, NR4A1, NRAS, NRP1, NRP2, NTN1, NTRK1, NUCLEOLIN, PARG, PAX2, PCGF2, PDGFA, PDGFC, PDGFD, PDGFRA, PECAM1, PF4, PF4V1, PGF, PHACTR1, PLA2G7, PLAU, PLAUR, PLCG1, PLG,
PLXDC1, PLXNB1, PPARG, PREX1, PRKCA, PRL, PROK1, PTEN, PTGER4, PTGIR, PTGS1, PTGS2, PTN, PTPN23, PTPRJ, PTTG1, RAB25, RAC1, RAP1A, RAPGEF3, RASA1, RCAN1, RNF213, RPL19, RRAS,
RUNX2, S100A13, S100A4, S1PR1, SBSN, SDC1, SELE, SEMA4D, SERPINE2, SERPINF1, SHB, SHC1, SIRT1, SLIT2, SMAD3, SMOC2, SOCS3, SOD2, SOX11, SP1, SPP1, SRC, ST14, STAT3, STAT5B,
STC1, STC2, TAL1, TARS1, TBXAS1, TEK, TFPI, TGFA, TGFB1, TGFBR2, THBS1, TIMP1, TIMP2, TIMP3, TLR2, TLR3, TLR4, TNF, TNFRSF11B, TNFSF11, TNFSF12, TP53, TPSAB1, TRPC4, TRPM7,
TSC1, TSHR, TSPO, TXNDC5, TYMP, UTS2, VASH1, VCAM1, VEGFA, VEGFB, VEGFC, VEGFD, WNT1, WNT2, WNT5A, ZC3H12A, ZEB1
